Set: HSFX1
Species: Homo sapiens
Database: Harmonizome dataset Pathway Commons Protein-Protein Interactions
Description: heat shock transcription factor family, X linked 1.  (NCBI Entrez Gene Database, 100506164)
Link: http://www.ncbi.nlm.nih.gov/gene/100506164
Set type: interacting protein
Association: protein-protein associations from low-throughput or high-throughput protein-protein interaction data
Measurement: association by data aggregation

Genes (7):
ATXN1 ATXN1L CCDC57 IARS2 PSME3IP1 RBFOX1 VCAN
